# GOBP_ALPHA_BETA_T_CELL_ACTIVATION

Organism: Mus musculus
Source: MSigDB 2026.2.Mm, GO biological process

alpha-beta T cell activation

Members (222):
Opa1, Il27, Ep300, Brd2, Rara, Tcirg1, Il15, Sh3rf1, Clec2f, Xcl1, Hmgb1, Entpd7, Ap3d1, Anxa1, Itk, Sema4a, Ccr7, Men1, Dapl1, Icos, Rc3h2, Spn, Cd274, Tnfsf18, Itch,
Ripk2, Ap3b1, Ly9, Ada, Bcl6, Il4ra, Clec2h, Clec2g, Tmem98, Slc4a2, Gimap5, Shh, Lgals1, H2-M3, Ctsl, Cd160, Nkap, Hsph1, Il10, Clec4a4, Btla, Bcl11b, Bag6, Braf, Rorc,
Ins2, Clec4a2, Igtp, Cdh26, Atp7a, Tnfsf8, Abl1, Smad7, Clec2e, Ptprc, Sash3, Lck, Foxp1, Cbfb, Cd83, Il2, Tlr4, Zbtb7b, Zfp35, Elf4, Fut7, Cd300a, Lgals9, Nfkbiz, Pf4,
Nfkbid, Icosl, Il6ra, Rc3h1, Myc, Mir326, Irf4, Psap, Shb, Zc3h12a, Clec4a1, Stat6, Malt1, Hlx, Cd55, Cd81, Stat3, Kcnk18, Stat5a, Il12a, Wdfy4, Clec2i, Tox, Mir301, Ins1,
Cracr2a, Tnfsf4, Il4, Ifitm3, Prkcz, Runx3, Tgfbr2, Pnp, Mtor, Prdm1, Cd44, Vsir, Arg2, Cd55b, Fosl2, Gpr18, Nlrp3, Tbx21, Cd24a, Rora, Kctd9, Atf2, Nkx2-3, Brd4, Syk,
Ptcra, Il12b, Tyk2, Foxp3, Tgfb1, Socs1, Nkg7, Pax1, Cd69, Ccl19, Tbk1, Cd80, Rasal3, Runx1, Ccr2, Tnfrsf14, Abl2, Jak3, Slamf6, Ikzf1, Ptger4, Cd244a, Lef1, Il6, Ncor1,
Abcc1, Ptpn22, Pik3r1, Il18r1, Tarm1, Itpkb, Psmb11, Cd3e, Il2rg, Cd28, Il18, Batf, Jak2, Gimap3, Irgm1, Gadd45g, Irf1, Rhoa, Cebpb, Eomes, Clec4f, Clec2d, Hfe, Il23a, Gpr183,
Bcl3, Txk, Il12rb2, Rpl22, Loxl3, Myb, Gpr65, Kmt2a, Ifng, Gata3, Lilrb4a, Pla2g2d, Lgals3, Cd1d1, Gli3, Il12rb1, Relb, Otud5, Rsad2, Klhl25, Clec4a3, Ifitm2, Ihh, Cblb, Socs5,
Satb1, Stoml2, Nckap1l, Il21, Adora2a, Stat4, Zap70, Dock2, Traj18, Tcf7, Crtam, Cdr2, Prkcq, Blm, Bcl2, Zfp683, Ascl2, Twsg1, Armc5, Mapk8ip1, Pdp2, Ager

Exact source: GO:0046631
